# 18722011-SuppTable2m

Organism: Homo sapiens
Source: Harmonizome dataset GeneSigDB Published Gene Signatures
Set type: PubMedID
Association: gene-PubMedID associations by PubMedID of publication reporting gene signature
Measurement: association by data aggregation

Genes (15):
ARIH1, ATG12, DDB1, DET1, FBXW7, HECW1, MEX3C, OTUB1, RNF7, SUMO1, UBA2, UBE2D4, UBE2L3, UBE2W, UCHL1

Study: PMID:18722011
Link: http://genesigdb.org/genesigdb/signaturedetail.jsp?signatureId=18722011-SuppTable2m
